# lytic vacuole

Organism: Xenopus tropicalis
Source: Gene Ontology annotations
Aspect: cellular component
Evidence codes: IBA biological aspect of ancestor; IEA electronic annotation

A vacuole that is maintained at an acidic pH and which contains degradative enzymes, including a wide variety of acid hydrolases.

Genes annotated directly (3):
- abcc6 (ATP binding cassette subfamily C member 6): located in, IEA
- LOC100493583 (multidrug resistance-associated protein 1): located in, IEA
- uvrag (UV radiation resistance associated): is active in, IBA

Further genes annotated to more specific terms (290):
ctns, litafd, flcn, faslg, rptor, chid1, slc49a4, mcoln1, tmem44, laptm4b, p2rx4, slc38a9, ctsl, man2b1, lamp5, ctsk.4, pip4p2, atp13a2, neu3.3, trim23, arsa, asah1, LOC101730868, cxcr4, nprl3,
slc37a3, LOC116406764, mhc2-dcb, abcb9, slc48a1, fuca2, tmem79, has2, chrna2, cln3, slc66a1, clcn3, lmbrd1, pld3, gpr137c, spag9, ctsh, cd63, sqstm1, XB5903316, bloc1s2, MGC69309, pip4k2a, snx16, tmem45b,
XB5947741, LOC101733915, plekhm2, clcn6, rab39b, vopp1, sec13, spns1, arl8a, LOC100498592, rnf19b, gaa, epdr1, rraga, slc30a3, LOC116410386, m6pr, mreg, acp2, bri3, tmem9b, vps33b, neu4, litaf, mlst8,
tmem97, sidt1, mtor, vps16, hyal1, slc30a4, rab38, ap5m1, sppl2a, gpr137b, pde1c, abcb6, cpq, mapkap1, meak7, rasef, lamp1, vma22, tspan1, glmp, cln5, naaa, cst7, sidt2, LOC105947118,
LOC105946938, ctsc, pla2g15, hps4, hps6, clcn4, cdip1, tab2, dnase2, prcp, rnf13, gusb, lrrc8d, pcyox1, lamtor4, LOC100494478, tbc1d7, nbr1, tm6sf1, mcrs1, lgmn, abca2, pdgfrb, cd68, ctss.2,
smpd1, lrrc8a, lyst, lamp2, tpcn2, gla, LOC613063, LOC116409784, slc66a1l, LOC100124852, slc12a9, marchf2, slc39a14, mfsd1, neu3.2, elapor1, mhc2-dma, LOC100498084, LOC100489390, vps33a, lamp3, sftpb, wdr24, ank3, LOC108648138,
slc17a5, pcsk9, kxd1, ctsd, tecpr1, gpr143, ctsw, mfsd8, rnf152, neu3, marchf8, syt7, gns, rb1cc1, abhd6, vamp7, man2b2, fuca1, vps18, mhc2-dab, lamtor1, kcmf1, lrrc8e, tmem106b, marchf1,
scarb2, ctsb, ppt2, slc2a6, rragd, ppt1, arsg, acacb, bloc1s1, acp4, naga, arsa.2, mcoln3, arl10b, LOC108645255, XB986811, slc46a3, tpcn1, tpp1, atp6ap2, ctbs, rnf167, mhc2-daa, manba, rab7a,
napsa, arl8b, LOC105945585, acp3, klhl22, dram1, vps39, prss16, hexb, LOC105948322, mios, ctsf, neu1, tsc2, sgsh, fnip2, rnaset2, arsk, LOC100496172, slc38a7, vps11, rab9b, LOC116406662, slc17a9, LOC100492634,
rragc, ap5s1, ids, znrf2, LOC105948244, clcn5, ctsz, galns, asic5, seh1l, slc30a2, tmem192, borcs7, ctsk, fnip1, vps41, ank2, unc93b1, pip4p1, lamtor2, lrrc8c, MGC75872, sar1b, tmem59, borcs8,
wdr48, arrdc3, rab30, laptm4a, plekhm1, psap, slc11a1, lamtor3l, wdr45b, ctss, plekhf1, rab9a, glb1l, znrf1, slc15a4, wwox, tinagl1, sort1, borcs5, LOC101733630, LOC101735147, lamtor5, rab12, slc11a2, LOC100485343,
tial1, sppl2b, clcn7, bace1, rheb, rab7b, rab32, nsg1, galc, ifi30, sar1a, kics2, kcnk6, marchf3, ada

Identifier: GO:0000323
Parent terms: is a vacuole
Child terms with annotated genes: lysosome (290); lytic vacuole membrane (157)
